Gene list: sperm axoneme assembly
Species: Homo sapiens
Database: Harmonizome dataset GO Biological Process Annotations 2015
Description: The assembly and organization of the sperm flagellar axoneme, the bundle of microtubules and associated proteins that forms the core of the eukaryotic sperm flagellum, and is responsible for movement. (Gene Ontology, GO_0007288)
Link: http://amigo.geneontology.org/amigo/term/GO:0007288
Set type: biological process

Genes (7):
- BBS2 (Bardet-Biedl syndrome 2)
- UBE2B (ubiquitin conjugating enzyme E2 B)
- IFT88 (intraflagellar transport 88)
- TPGS1 (tubulin polyglutamylase complex subunit 1)
- TTLL5 (tubulin tyrosine ligase like 5)
- PLA2G3 (phospholipase A2 group III)
- NEURL1 (neuralized E3 ubiquitin protein ligase 1)
